Organism: Caenorhabditis elegans
Source: Alliance of Genome Resources disease annotations
Evidence codes: IEA electronic annotation

Associated genes (1):
- sec-20 (Sec20 C-terminal domain-containing protein): implicated via orthology, IEA based on BNIP1 (Hsa)

Disease: spondyloepiphyseal dysplasia, Holling type
A spondyloepiphyseal dysplasia characterized by disproportionate short stature and abnormalities of both the axial and appendicular skeleton with epiphyseal anomalies most prominent that has material basis in homozygous mutation in the BNIP1 gene on chromosome 5q35.
Identifier: DOID:0070825
Synonyms: SEDH
Parent terms: is a autosomal recessive disease; is a spondyloepiphyseal dysplasia
